Organism: Rattus norvegicus
Source: Rat Genome Database disease ontology annotations
Evidence codes: ISO sequence orthology

Genes annotated directly (1):
- Lyn (LYN proto-oncogene, Src family tyrosine kinase): ISO from OMIM; ISO from ClinVar PMID:25741868

Disease: Systemic Autoinflammatory Disease with Vasculitis
An autosomal dominant disorder that manifests soon after birth with features such as purpuric skin rash, fever, hepatosplenomegaly, and elevated C-reactive protein (CRP). Caused by heterozygous mutation in the LYN gene on chromosome 8q13.
Identifier: DOID:9000447
Synonyms: LAVLI syndrome; SAIDV
Parent terms: is a vasculitis; is a Hereditary Autoinflammatory Diseases
